# aspirin-induced respiratory disease

Organism: Rattus norvegicus
Source: Alliance of Genome Resources disease annotations
Evidence codes: IEA electronic annotation

An intrinsic asthma that is characterized by severe and prolonged airway obstruction after the ingestion of aspirin or other non-steroidal anti-inflammatory drugs.

Associated genes (27):
- Il4 (interleukin 4): implicated via orthology, IEA based on IL4 (Hsa)
- Spink5 (serine peptidase inhibitor, Kazal type 5): implicated via orthology, IEA based on SPINK5 (Hsa)
- Ptger2 (prostaglandin E receptor 2): implicated via orthology, IEA based on PTGER2 (Hsa)
- Tbxa2r (thromboxane A2 receptor): implicated via orthology, IEA based on TBXA2R (Hsa)
- RT1-Bb (RT1 class II, locus Bb): implicated via orthology, IEA based on HLA-DQB1 (Hsa)
- Ltc4s (leukotriene C4 synthase): implicated via orthology, IEA based on LTC4S (Hsa)
- Ptger4 (prostaglandin E receptor 4): marker via orthology, IEA based on PTGER4 (Hsa)
- Ptgdrl1 (prostaglandin D2 receptor-like 1): implicated via orthology, IEA based on PTGDR (Hsa)
- Ptgdr2 (prostaglandin D2 receptor 2): implicated via orthology, IEA based on PTGDR2 (Hsa)
- Hspa1b (heat shock protein family A (Hsp70) member 1B): implicated via orthology, IEA based on HSPA1B (Hsa)
- RT1-Ba (RT1 class II, locus Ba): implicated via orthology, IEA based on HLA-DQA1 (Hsa)
- RT1-B (RT1 class II, locus B): implicated via orthology, IEA based on HLA-DQB1 (Hsa)
- Ptgdr (prostaglandin D2 receptor): implicated via orthology, IEA based on PTGDR (Hsa)
- Ptgir (prostaglandin I2 receptor): implicated via orthology, IEA based on PTGIR (Hsa)
- Ptgs2 (prostaglandin-endoperoxide synthase 2): marker via orthology, IEA based on PTGS2 (Hsa)
- Tap2 (transporter 2, ATP binding cassette subfamily B member): implicated via orthology, IEA based on TAP2 (Hsa)
- Cysltr1 (cysteinyl leukotriene receptor 1): marker via orthology, IEA based on CYSLTR1 (Hsa)
- Tbx21 (T-box transcription factor 21): implicated via orthology, IEA based on TBX21 (Hsa)
- RT1-Db2 (RT1 class II, locus Db2): implicated via orthology, IEA based on HLA-DRB1 (Hsa), HLA-DRB3 (Hsa), HLA-DRB4 (Hsa)
- Ptger3 (prostaglandin E receptor 3): implicated via orthology, IEA based on PTGER3 (Hsa)
- Cysltr2 (cysteinyl leukotriene receptor 2): implicated via orthology, IEA based on CYSLTR2 (Hsa)
- Alox5 (arachidonate 5-lipoxygenase): implicated via orthology, IEA based on ALOX5 (Hsa)
- Ptgfr (prostaglandin F receptor): implicated via orthology, IEA based on PTGFR (Hsa)
- Cacng6 (calcium voltage-gated channel auxiliary subunit gamma 6): implicated via orthology, IEA based on CACNG6 (Hsa)
- RT1-Db1 (RT1 class II, locus Db1): implicated via orthology, IEA based on HLA-DRB1 (Hsa), HLA-DRB3 (Hsa), HLA-DRB4 (Hsa)
- Fancc (FA complementation group C): implicated via orthology, IEA based on FANCC (Hsa)
- Ccr3 (C-C motif chemokine receptor 3): marker via orthology, IEA based on CCR3 (Hsa)

Further genes annotated to more specific terms (1):
Nos2

Identifier: DOID:0080822
Synonyms: AERD; aspirin exacerbated respiratory disease; aspirin-induced asthma; Aspirin Induced Asthmas; Aspirin Induced Asthma Syndrome; Aspirin-Induced Asthma Syndromes
Parent terms: is a drug allergy; is a intrinsic asthma
Child terms with annotated genes: asthma, nasal polyps, and aspirin intolerance (3)
